IPAF inflammasome complex
Sus scrofa, Gene Ontology annotations

An inflammasome complex that consists of three components, IPAF, NAIP and caspase-1, and includes among its functions the sensing of flagellin derived from Legionella pneumophila, Salmonella typhimurium, Pseudomonas aeruginosa and Shigella flexneri.

Identifier: GO:0072557
Parent terms: is a canonical inflammasome complex
Aspect: cellular component
Evidence codes: IBA biological aspect of ancestor; IEA electronic annotation; ISS sequence or structural similarity

Genes annotated directly (1):
- CASP1 (caspase 1): part of, IBA; IEA; ISS
